Gene list: paraplegia/paraparesis
Species: Homo sapiens
Database: Harmonizome dataset HPO Gene-Disease Associations
Description: Weakness of both lower extremities with sparing of the upper extremities. Paraplegia refers to a severe or complete loss of strength, whereas paraparesis refers to a relatively mild loss of strength. (Human Phenotype Ontology, HP_0010551)
Link: http://compbio.charite.de/hpoweb/showterm?id=HP:0010551
Set type: phenotype
Association: gene-phenotype associations by mapping disease genes to disease phenotypes
Measurement: association by data aggregation

Genes (54):
- ABCD1 (ATP binding cassette subfamily D member 1)
- AFG3L2 (AFG3 like matrix AAA peptidase subunit 2)
- AIMP1 (aminoacyl tRNA synthetase complex interacting multifunctional protein 1)
- ALS2 (alsin Rho guanine nucleotide exchange factor ALS2)
- ATL1 (atlastin GTPase 1)
- ATP13A2 (ATPase cation transporting 13A2)
- B3GALT6 (beta-1,3-galactosyltransferase 6)
- C9orf72 (C9orf72-SMCR8 complex subunit)
- CCT5 (chaperonin containing TCP1 subunit 5)
- COASY (Coenzyme A synthase)
- CYP2U1 (cytochrome P450 family 2 subfamily U member 1)
- CYP7B1 (cytochrome P450 family 7 subfamily B member 1)
- DDHD1 (DDHD domain containing 1)
- DDHD2 (DDHD domain containing 2)
- EDNRB (endothelin receptor type B)
- GAN (gigaxonin)
- GBA1 (glucosylceramidase beta 1)
- GJA1 (gap junction protein alpha 1)
- GJB1 (gap junction protein beta 1)
- GJC2 (gap junction protein gamma 2)
- HSPD1 (heat shock protein family D (Hsp60) member 1)
- KDM5C (lysine demethylase 5C)
- L1CAM (L1 cell adhesion molecule)
- MTPAP (mitochondrial poly(A) polymerase)
- MTRFR (mitochondrial translation release factor in rescue)
- NF1 (neurofibromin 1)
- NIPA1 (NIPA magnesium transporter 1)
- PAX3 (paired box 3)
- PDHX (pyruvate dehydrogenase complex component X)
- PLP1 (proteolipid protein 1)
- PNPLA6 (patatin like domain 6, lysophospholipase)
- REEP1 (receptor accessory protein 1)
- RTN2 (reticulon 2)
- SLC16A2 (solute carrier family 16 member 2)
- SLC19A3 (solute carrier family 19 member 3)
- SLC25A15 (solute carrier family 25 member 15)
- SLC2A1 (solute carrier family 2 member 1)
- SLC30A10 (solute carrier family 30 member 10)
- SLC33A1 (solute carrier family 33 member 1)
- SOX10 (SRY-box transcription factor 10)
- SPART (spartin)
- SPAST (spastin)
- SPG11 (SPG11 vesicle trafficking associated, spatacsin)
- SPG21 (SPG21 abhydrolase domain containing, maspardin)
- SPG7 (SPG7 matrix AAA peptidase subunit, paraplegin)
- SQSTM1 (sequestosome 1)
- STXBP1 (syntaxin binding protein 1)
- TNFRSF11A (TNF receptor superfamily member 11a)
- TTC19 (tetratricopeptide repeat domain 19)
- TTR (transthyretin)
- VAMP1 (vesicle associated membrane protein 1)
- WASHC5 (WASH complex subunit 5)
- WDR45 (WD repeat domain 45)
- ZFYVE26 (zinc finger FYVE-type containing 26)
